Organism: Homo sapiens
Source: LncTarD

Targets, other relation (1):
- SUV39H1 (SUV39H1 histone lysine methyltransferase): Breast cancer, histone modification, cell proliferation(+);cell metastasis(+); PMID 32312833

Regulator (lncRNA or gene): PHACTR2-AS1 (PHACTR2 antisense RNA 1)
